Organism: Homo sapiens
Source: Enrichr library Jensen TISSUES
Set type: genes or proteins expressed in a tissue or cell type
Resource: http://tissues.jensenlab.org/

Genes (11):
ROBO3 CHRD PHF12 PPY LHX3 NPS NPFF PRDM12 RMRP HTR7 TAC1

Gene list: Nerve_cord
